HS578T BREAST
Homo sapiens, Enrichr library Cancer Cell Line Encyclopedia

Set type: genes highly expressed in a cancer cell line relative to other lines
Resource: https://portals.broadinstitute.org/ccle/home

Genes (125):
ACTG2, ADAM12, ADAMTS2, ADGRA2, AGTR1, ALDH1L2, ALPL, ATG9A, AURKC, AZGP1P1, BGN, C5orf46, CARMN, CCDC190, CCDC81, CCN4, CDK15, CEMIP, CFAP96, CHSY3, CLEC3B, CLTCL1, CNN1, COL14A1, COL5A3,
COL6A1, COL6A2, COX7A1, CPA3, CPXM2, CYTL1, DEPP1, DOCK5, DOK5, DPYSL4, EMILIN1, EMILIN2, ENTPD4, EPHA5, FBLIM1, FBLN7, FBXL5, FOXC2, GALNT15, GBX2, GCKR, GLIS1, GRIK2, GRPR, HAS2,
INTU, IRAG1, ITGA11, ITGA5, ITGA8, JPH2, KCNE4, KCTD16, KCTD20, KLF17, KRT14, KRT9, KRTAP1-5, LIMS2, LMOD1, LOC100132891, LOC100506622, LOC100506827, LOC100507516, LOC151760, LRRC2, LRRC32, LTF, LY6K, MAP3K6,
MBNL1-AS1, MSC, MYH9, MYOCD, NDNF, NGF, NPPB, NPR3, NXPH3, OLFML2B, OPN4, OXTR, PDE10A, PDGFRB, PLAC9, PLPPR4, POSTN, PPFIA4, PPP2R5B, PSG2, PSG5, PTGFR, PTGIS, QPCTL, RARB,
SEMA5A, SFRP2, SHC4, SLC17A7, SLC17A9, SLC24A3, SLC4A3, SLC6A9, SNX32, SPEG, SULF1, SYDE1, SYNPO2, TBC1D10A, TENM1, THY1, TMEM119, TMEM204, TNIP3, TRPC4, VCL, VSTM4, ZFP57, ZFPL1, ZP1
